Disease: Lamellar Ichthyosis, Autosomal Dominant Form
Species: Rattus norvegicus
Database: Rat Genome Database disease ontology annotations
Identifier: DOID:9003075
Synonyms: ADLI; autosomal-dominant lamellar ichthyosis; lamellar ichthyosis, dominant; nonbullous ichthyosiform erythroderma, dominant form
Parent terms: is a ichthyosis
Evidence codes: ISO sequence orthology

Genes annotated directly (1):
- Asprv1 (aspartic peptidase, retroviral-like 1): ISO from OMIM; ISO from ClinVar PMID:25741868
